Organism: Homo sapiens
Source: Enrichr library Rare Diseases AutoRIF ARCHS4 Predictions
Set type: genes associated with a disease
Resource: https://amp.pharm.mssm.edu/geneshot/

Genes (200):
TSPAN11, ZNF608, LRRN1, MBL2, SIPA1L2, PCGF2, B4GALNT4, F9, SFRP1, GTF2IP4, MIDN, IGLON5, TIMP2, DPYS, SOX1, EXTL3, DDR1, TUBB2B, FGFR1, C8B, GPC2, FARP1, GAS1, PTPRS, NFATC4,
FAM168A, CTBP2, SALL1, APP, PRR36, ARHGEF40, MTCL2, ZNF618, COL4A6, FZD7, SDC3, ADGRL2, ADGRL1, FAM171A1, GPC4, EFS, WDFY3, MAT1A, CYP2C9, MLLT1, C9, LLGL1, NXN, SDK2, ZIC1,
ARHGEF10L, ZNF532, HNRNPA0, PLG, MEX3A, SH3BP4, COL26A1, SOX2, SSBP3, EFNB2, CDH2, CBX1, ZNF219, AFDN, TMEFF1, ARID1A, CACNG7, ARHGAP35, CECR2, SH3PXD2B, CYP2C8, LRP1, AUTS2, CACNA1H, LRP6,
ABAT, SEMA6A, PTPN13, OBSL1, EPHB2, SLCO1B1, RND2, CNTFR, VANGL2, FAM171A2, MEGF8, PATZ1, POU3F3, NINL, DCLK2, SYNGAP1, FBXL7, CDON, TTYH3, PTPRG, SMARCA4, SHC2, C8A, ITIH1, FZD3,
NES, SDK1, SBK1, BOC, IGF2BP2, DPYSL3, YLPM1, GRIK5, MDK, ZMIZ1, ARHGAP21, KIF1B, SOX12, RGMA, IL17RD, CSNK1E, ZIC5, WASF3, HS6ST1, DCHS1, TEAD2, IGFBP2, AFF4, ITSN1, ATN1,
WSCD1, SHROOM3, ZCCHC14, PTMS, STOX2, SKI, PRRC2B, QKI, TENM3, CFHR5, AGAP1, GLI3, TCF7L1, CDC42BPB, CD276, SMO, TSPAN18, ITIH4, UBE2R2, SOX21, ZFHX4, SALL2, COL4A5, NYNRIN, RERE,
PXDN, TBC1D16, ARVCF, TNRC6A, FZD2, FBN3, PRR12, LGR4, DPYSL4, FRMD4A, MTND4P20, PHF21B, MPDZ, JAM3, FGFBP3, NOTCH3, CRB2, MARCKSL1, PCBP4, MYH10, OLFM2, AGPAT4, ADAMTS7, DBN1, ZFTA,
RABGAP1, MAP6, ZNF423, NLGN2, LRIG1, NAV2, HIP1, ZC3H7B, DAG1, MAP4K4, NEO1, BCL9, MAGI1, CHD7, TENM4, PLXNB1, CELSR2, RCOR2, DTX4, TMEM98, TMEM47, SELENON, CACHD1, GLI2, ZNF462

Gene list: Septo-optic dysplasia
